# Epidermal Nevus

Organism: Homo sapiens
Source: Enrichr library GeDiPNet 2023
Set type: genes associated with a disease
Resource: http://gedipnet.bicnirrh.res.in/

Genes (9):
ACTB, AKT1, COL7A1, FGFR3, HRAS, KRAS, NRAS, PIK3CA, PTEN
